Phenotype: dilated endolymphatic sac
Species: Mus musculus
Database: Mouse Genome Informatics, Mammalian Phenotype annotations of single-gene genotypes
Description: stretched or widened aperture of the luminal space of the endolymphatic sac
Identifier: MP:0006014
Synonyms: dilated endolymphatic sacs; endolymphatic sac dilation
Parent terms: is a abnormal endolymphatic duct morphology

Genes whose perturbation gives this phenotype (5):
- Efnb2 (ephrin B2): Efnb2<tm1Henk>/Efnb2<tm1Henk> PMID:17158005
- Foxi1 (forkhead box I1): Foxi1<tm1Sven>/Foxi1<tm1Sven> PMID:12642503
- Lmx1a (LIM homeobox transcription factor 1 alpha): Lmx1a<mtl>/Lmx1a<mtl> PMID:23226461
- Slc26a4 (solute carrier family 26, member 4): Slc26a4<tm1Egr>/Slc26a4<tm1Egr> PMID:11152663; Slc26a4<tm1.1Dontu>/Slc26a4<tm1.1Dontu> PMID:21811566
- Vangl2 (VANGL planar cell polarity 2): Vangl2<Lp>/Vangl2<Lp> PMID:5912439
